hsa-miR-620
Homo sapiens, ENCORI (starBase), predicted sites supported by Argonaute CLIP-seq

Targets (1498):
A4GALT, AAGAB, AAK1, AAR2, AARS1, ABCC10, ABCC5, ABHD2, ABL1, ABL2, ABLIM1, AC007192.1, AC120057.2, AC132217.2, ACP2, ACSL1, ACTN1, ACYP1, ADAM10, ADAM9, ADAMTS1, ADAMTS9, ADAR, ADCY3, ADCY6,
ADGRG1, ADI1, ADM2, AEN, AFF4, AFMID, AFP, AGAP3, AGFG1, AGFG2, AGPAT5, AGR2, AHCYL2, AHNAK, AHR, AICDA, AIF1L, AKAP1, AKAP13, AKT1, AL031708.1, AL096711.2, AL139300.1, AL391628.1, AL441992.2,
ALCAM, ALDH9A1, ALG11, ALKBH5, ALPL, AMD1, AMER1, AMMECR1L, AMOTL2, AMPD2, ANK3, ANKFY1, ANKRD52, ANPEP, ANTXR1, ANTXR2, AP000295.1, AP001931.2, AP1G1, AP2B1, APAF1, APC, APH1A, APLP2, APMAP,
APP, APRT, AR, ARCN1, ARF3, ARFGAP1, ARHGAP1, ARHGAP29, ARHGAP5, ARHGDIA, ARHGEF2, ARID3B, ARID5B, ARK2C, ARK2N, ARL1, ARL5B, ARL8B, ARLN, ARNT, ARPC3, ARPIN, ARRB1, ARRB2, ARSB,
ASAP2, ASIC1, ATL1, ATMIN, ATP11A, ATP13A2, ATP13A3, ATP1A2, ATP1B3, ATP2A2, ATP2B2, ATP2B4, ATP6V1B2, ATP7B, ATP8A1, ATP9A, ATRX, B2M, B4GALT1, B4GALT5, BACH1, BACH2, BASP1, BAZ2A, BCAM,
BCAP31, BCAR1, BCAT1, BCL2L11, BCL2L2, BCL7A, BLCAP, BLMH, BLOC1S6, BLTP2, BLTP3A, BMPR1A, BMPR2, BRAF, BRMS1L, BSG, BST1, BTBD7, BTF3L4, BTG2, C19orf47, C1orf198, C1orf216, C1orf52, C1S,
C20orf96, C2orf68, C9orf40, CABLES1, CACNG4, CACUL1, CACYBP, CADM3, CALB2, CALCOCO2, CALM3, CALR, CAMK2N1, CAMSAP3, CANX, CAPN15, CAPRIN1, CAPZA1, CAPZB, CARD10, CARM1, CARNMT1, CASP2, CASP7, CAVIN2,
CBFA2T3, CBFB, CBL, CBX1, CBX2, CCDC117, CCDC43, CCDC86, CCDC88A, CCDC97, CCDC9B, CCL22, CCN2, CCND2, CCNG1, CCNL2, CCNT1, CCNT2, CCSER2, CD109, CD276, CD302, CD46, CD83, CD93,
CDC14B, CDC37, CDC42EP3, CDC42SE1, CDC42SE2, CDC73, CDCA8, CDH5, CDIP1, CDK17, CDK6, CDKN1A, CDON, CDS2, CDYL, CEBPB, CELSR2, CEP164, CEP350, CERS6, CFL2, CGGBP1, CGN, CHAF1B, CHD3,
CHD7, CHKA, CHML, CHMP7, CHTF8, CIPC, CITED2, CKB, CLCN6, CLDN11, CLDN12, CLIC4, CLIP1, CLIP2, CLIP4, CMC2, CMIP, CMTM7, CNIH2, CNOT6, CNOT9, CNST, CNTN2, COL18A1, COL1A1,
COL4A1, COL6A2, COL6A3, COP1, COPS7B, COPZ1, COQ10B, COQ8A, COQ9, CORO1C, COX11, COX8A, COXFA4, CPEB4, CPOX, CPS1, CPSF2, CPSF7, CRAMP1, CREB3L2, CREB5, CRLF3, CRTAP, CRTC1, CRYBG3,
CRYZ, CSDE1, CSF1, CSNK1D, CSNK1E, CSNK1G1, CSNK2A1, CSRNP2, CSRP1, CTDSP2, CTDSPL2, CTNND1, CTNND2, CTSB, CTSD, CTTNBP2NL, CUL4B, CXCL12, CXCL8, CXCR4, CXXC5, CYB561A3, CYB5B, CYFIP2, CYP26B1,
CYTH3, DAAM2, DAG1, DAZAP2, DBT, DCAF7, DCBLD2, DCP2, DCUN1D4, DDAH1, DDI2, DDX17, DDX3X, DDX6, DENND11, DENND4B, DENND5B, DERPC, DGCR2, DGCR8, DGKE, DHCR24, DHCR7, DHX33, DHX8,
DICER1, DIRAS1, DIXDC1, DKK3, DLC1, DLX1, DNAJB6, DOCK1, DPF2, DPH2, DPH3, DPY19L3, DPY19L4, DPYSL2, DPYSL3, DR1, DSC2, DST, DUSP16, DUSP3, DUSP5, DUSP6, DUSP9, DVL3, DYNLL2,
DYRK1A, E2F2, E2F3, EDA, EDEM1, EDIL3, EFHD1, EFR3A, EHD4, EHF, EIF1, EIF1AX, EIF2AK1, EIF4B, EIF4E, EIF4EBP2, EIF4G1, EIF5, EIF6, ELK1, ELK4, ELL2, ELMOD2, ELN, ELOVL1,
ELOVL5, EMC10, EMC4, ENAH, ENC1, ENPP5, ENTPD1, EPB41, EPB41L4B, EPM2AIP1, EPN2, ERBB3, ERC1, ERCC6, ERMP1, ERO1A, ESAM, ESPL1, ESYT1, ESYT2, ETNK1, ETS1, EXOC7, F2R, FADD,
FADS1, FADS2, FAHD1, FAIM2, FAM107A, FAM107B, FAM171A1, FAM217B, FAM222B, FAM3A, FAM78A, FAR1, FBN1, FBRS, FBXL16, FBXL20, FBXO21, FBXO28, FBXO32, FDFT1, FECH, FEM1C, FGF2, FGFR2, FIGNL2,
FITM2, FIZ1, FJX1, FKBP1A, FKRP, FKTN, FLNA, FMN2, FMNL3, FN1, FNBP4, FNDC3B, FOSL1, FOXJ3, FOXK1, FOXK2, FOXM1, FOXO1, FOXO3, FOXP1, FOXP4, FOXRED2, FRS2, FSTL1, FTO,
FUBP3, FURIN, FXR2, FZD4, G3BP2, GAA, GAB2, GABARAP, GABARAPL2, GABPA, GABPB2, GALNT10, GALNT7, GARNL3, GARRE1, GART, GAS7, GATAD1, GATAD2B, GBA2, GFPT2, GFRA1, GGCT, GID8, GIGYF1,
GIGYF2, GINS1, GIT1, GLCE, GLI2, GLMP, GLRX5, GMFB, GNA13, GNAI2, GNB1, GNB4, GNE, GNG12, GNG2, GNG4, GNL3L, GNPDA1, GOLGA1, GOLGA3, GOLGA7, GOLPH3, GPATCH8, GPCPD1, GPR107,
GPR180, GPRC5A, GPRIN1, GPRIN3, GPS1, GPX3, GRAMD2B, GRB10, GRB2, GRHL2, GRHL3, GRINA, GRK3, GRPEL2, GTF3C1, GTF3C4, H3-3B, H6PD, HABP4, HADHA, HAS3, HDAC2, HDGF, HDLBP, HECTD2,
HEG1, HELZ, HEXA, HGS, HIC2, HIF1AN, HIP1, HIPK1, HK1, HK2, HLA-C, HMG20A, HMGCS1, HMGCS2, HMGN4, HNF4A, HNRNPC, HNRNPDL, HNRNPU, HNRNPUL1, HNRNPUL2, HOXA11, HOXA3, HOXA9, HOXB13,
HOXC10, HP1BP3, HPCAL1, HS3ST3B1, HSD17B10, HSP90AA1, HSPA13, HSPB8, HSPH1, HYCC1, HYCC2, HYOU1, IAPP, IBA57, IBTK, ICA1L, ID3, IER3IP1, IFNAR2, IFRD2, IGF2, IGF2BP1, IGF2BP2, IGF2BP3, IGFBP4,
IGFBP5, IKBIP, IKBKB, IKZF2, IL13RA1, IL6R, ILF2, ILRUN, IMPDH1, INCENP, INO80D, INPP5K, INSIG1, IP6K1, IQCE, IQSEC1, IQSEC2, IREB2, IRF2BP2, IRF2BPL, IRF4, IRGQ, ISCU, ITGA1, ITGA10,
ITGA2, ITGA6, ITM2C, ITPK1, JADE2, JAK1, JARID2, JCAD, JMJD1C, JMY, JOSD1, JUP, KANSL3, KAT6A, KBTBD2, KCNK5, KCTD12, KCTD13, KCTD15, KDM2A, KDM3B, KDM6B, KHDRBS3, KIAA0232, KIAA0319L,
KIAA0408, KIAA1958, KIDINS220, KIF1B, KIF23, KIF26A, KIF3A, KLC1, KLC2, KLF11, KLF16, KLF3, KLHL2, KLHL21, KLHL31, KLHL42, KMT2C, KMT2D, KMT5A, KPNA3, KPNA6, KRAS, KREMEN1, KRT80, KTI12,
LAMC1, LAPTM5, LBH, LDAH, LDLR, LDLRAP1, LHFPL2, LIMK2, LIN28A, LITAF, LMAN1, LMBR1L, LMTK2, LNPK, LONP2, LONRF2, LPGAT1, LPP, LPXN, LRP1, LRPAP1, LRRC14, LRRC32, LRRC58, LRRC61,
LRRC8A, LRSAM1, LSG1, LSM12, LSM14B, LUC7L2, LUZP1, LYSMD1, M6PR, MAN1A1, MAN1A2, MAP1B, MAP2, MAP2K3, MAP3K1, MAP3K3, MAP4K4, MAPK1, MAPKAPK2, MAPRE1, MARCHF5, MARCHF7, MARK2, MARK3, MAT2A,
MAU2, MAVS, MAX, MBTD1, MCC, MCM2, MCM3, MCM5, MDFIC, MEAK7, MECP2, MED1, MED13L, MED21, MED29, MEDAG, MEF2C, MEGF9, METAP1, MEX3A, MFSD12, MFSD8, MGA, MIB1, MICOS10,
MIDEAS, MIDN, MIEF1, MIER2, MIGA1, MINK1, MKI67, MLEC, MLLT1, MMP2, MNT, MON2, MPZL1, MRAS, MRFAP1, MRPL42, MRPL9, MRPS16, MRPS21, MRTFA, MRTFB, MRTO4, MS4A1, MSI1, MSI2,
MSN, MSX2, MTCL2, MTERF4, MTFR1, MTG2, MTMR3, MTMR6, MTMR9, MTPN, MTRR, MTUS1, MXD1, MXI1, MYADM, MYEF2, MYL3, MYO10, MYO1B, MYO1E, MYO5A, MYO9B, MYORG, MYSM1, NAA40,
NAA60, NACC1, NAMPT, NARS1, NAT14, NAV1, NAV2, NBN, NCBP2, NCOA2, NCOA5, NCSTN, NDUFS5, NEBL, NEK8, NEMP1, NES, NF2, NFAT5, NFE2L1, NFIA, NFIB, NFIC, NFIX, NHLRC2,
NHSL3, NID1, NIPAL3, NKAPD1, NKX3-1, NLGN2, NLGN3, NOL12, NOL4L, NOLC1, NOVA2, NPAS2, NPC2, NPRL3, NR1D2, NR3C1, NR6A1, NRAS, NRCAM, NT5C3A, NTN4, NUBPL, NUCB1, NUDT10, NUDT21,
NUFIP2, NUP153, NUP188, NUP50, NUP62, NYNRIN, OARD1, OCEL1, OCIAD1, OGA, OGDH, OGFOD1, OGT, OLA1, OLR1, ONECUT2, ORAI2, OSBP, OSBP2, OTUD3, OTX1, P2RY11, PA2G4, PABPC4, PAK2,
PAK4, PAK6, PANK3, PAPOLA, PARD3B, PARP14, PATL1, PCDH10, PCDH18, PCDH9, PCGF2, PCNX1, PCSK6, PCYOX1, PDCD11, PDE2A, PDE3A, PDE4DIP, PDHB, PDIK1L, PDK1, PDLIM1, PDLIM5, PDP1, PDPK1,
PDPN, PDPR, PDXK, PDZD8, PEDS1-UBE2V1, PEF1, PEG10, PELP1, PER1, PERP, PES1, PGAP2, PGAP4, PHACTR2, PHC1, PHC2, PHC3, PHF8, PHLDB2, PHTF2, PIDD1, PIK3R2, PIKFYVE, PIM1, PIP4K2B,
PIP5K1C, PITHD1, PITPNA, PITPNB, PITPNC1, PJA2, PKD1, PKM, PKNOX2, PKP4, PLAGL1, PLAGL2, PLAT, PLAU, PLBD2, PLCB1, PLEKHO2, PLOD2, PLPP3, PLPPR2, PLXNA1, PLXNA2, PLXNB2, PLXND1, PMF1,
PNKD, PNMA2, PNPLA8, PNRC2, PODXL, POGK, POLDIP3, POLR1F, POLR1G, POLR3A, POM121, PPFIBP1, PPIL2, PPIL4, PPM1B, PPM1L, PPME1, PPP1R21, PPP2R1A, PPP2R2A, PPP2R5A, PPP3R1, PPP4R3A, PPP6R3, PPTC7,
PRELID3B, PRELP, PREPL, PREX1, PRKAR1A, PRKAR2A, PRKCA, PRKCH, PRKX, PRMT2IP, PRMT6, PROM2, PRP4K, PRPSAP2, PRUNE1, PSD3, PSMB2, PSMC5, PSMD1, PSMD13, PSME3, PTAR1, PTEN, PTGFRN, PTMA,
PTMS, PTPA, PTPN1, PTPN11, PTPN18, PTPN3, PTPN4, PTPRJ, PTPRN, PTTG1IP, PUM2, PURB, PXN, QSER1, QSOX1, RAB1A, RAB22A, RAB2B, RAB33B, RAB3D, RAB5A, RAB5B, RAB6B, RAB7A, RAB8A,
RAB8B, RABGAP1, RABL3, RAC3, RACGAP1, RAD23A, RAF1, RALA, RALGAPB, RANBP6, RAP1GAP2, RAPGEF5, RAPH1, RASAL2, RASGRP3, RASSF8, RBBP4, RBFOX1, RBFOX2, RBIS, RBM15B, RBM33, RBM47, RBM5, RCBTB1,
RCC2, RCL1, RDH10, REG1A, RELL1, RERE, REV3L, REXO2, RFX1, RGS4, RHOA, RHOBTB3, RHOT1, RHPN2, RICTOR, RIMS4, RLIM, RNASEH2C, RNF114, RNF144B, RNF169, RNF187, RNF4, RNF43, RNMT,
RNPEP, RNPEPL1, RO60, ROBO4, ROGDI, RPA1, RPA2, RPIA, RPL13, RPL22, RPL37, RPL37A, RPRD1A, RPRD1B, RPS6KC1, RRP15, RRP1B, RSBN1, RSU1, RTF1, RTKN2, RTL6, RTN4R, RUBCN, RUNX3,
S100A1, S100A11, S100A16, SACK1H, SAE1, SAMD9L, SAR1A, SASH1, SASH3, SAV1, SBK1, SCAMP1, SCAMP5, SCARB1, SCD, SCNN1A, SCOC, SCRN1, SDC1, SDC4, SDCBP, SDF2, SEC16A, SEC22C, SEC24A,
SEC24B, SECISBP2L, SEL1L, SEMA6A, SENP5, SEPHS1, SEPTIN11, SEPTIN2, SEPTIN9, SERBP1, SERINC1, SERPINB9, SERPINE1, SERPING1, SERTAD2, SESN1, SET, SETD5, SETD7, SETDB1, SF1, SGPL1, SH2D3C, SH3BP5L, SH3PXD2A,
SH3PXD2B, SHISA5, SHPRH, SIK1, SIK2, SIK3, SIMC1, SIN3B, SIPA1L1, SIRPA, SIX5, SKIC3, SLAIN2, SLC10A3, SLC11A2, SLC1A2, SLC23A2, SLC25A23, SLC25A28, SLC25A37, SLC25A39, SLC25A42, SLC25A44, SLC29A1, SLC2A1,
SLC30A5, SLC30A7, SLC35A4, SLC35E1, SLC36A1, SLC36A4, SLC38A1, SLC38A2, SLC39A14, SLC41A1, SLC4A10, SLC4A7, SLC5A3, SLC5A6, SLC6A6, SLC6A8, SLC7A1, SLC7A2, SLC7A5, SLC7A6, SLC9A2, SLC9A6, SMAD3, SMARCAD1, SMARCD1,
SMARCD2, SMC2, SMCHD1, SMCO4, SMG7, SNN, SNRPD2, SNTB1, SNTB2, SNX13, SNX16, SNX17, SNX27, SNX30, SOD2, SOD3, SON, SORBS1, SORBS2, SORT1, SOX4, SOX6, SOX7, SP1, SP4,
SPAG9, SPATA2, SPCS3, SPECC1L, SPIRE1, SPNS1, SPOCK1, SPOPL, SPOUT1, SPRED2, SPRY2, SPTBN1, SRGAP1, SRGAP2, SRL, SRRM2, SRSF1, SRSF7, SSR3, ST3GAL2, ST6GAL1, STARD13, STAT3, STAU1, STIM1,
STK36, STK4, STOM, STRN4, STUM, STX12, STXBP1, STXBP4, SUB1, SUFU, SUGP2, SUN2, SURF4, SUSD1, SUZ12, SV2B, SVIP, SYNGR3, SYNJ1, SYNPO2L, SYP, SZRD1, TAB1, TAB2, TACC1,
TAF1, TANC2, TAOK1, TAOK2, TBC1D13, TBC1D20, TBC1D5, TBC1D9, TBL1X, TBP, TBX15, TCAF1, TCEANC2, TCP11L1, TEAD1, TENT5A, TENT5C, TET3, TEX261, TFAM, TFPI, TFRC, TGFBI, TGFBR1, TGFBR2,
TGFBR3, TGIF2, TGM2, TGOLN2, THBD, THY1, TIA1, TIMP2, TINAGL1, TJP1, TK2, TLE1, TLE3, TLNRD1, TM2D2, TM2D3, TM9SF3, TM9SF4, TMBIM1, TMBIM6, TMED2, TMED5, TMEM106B, TMEM109, TMEM127,
TMEM130, TMEM135, TMEM138, TMEM141, TMEM167A, TMEM184B, TMEM214, TMEM248, TMEM250, TMEM255A, TMEM50B, TMEM59L, TMEM63C, TMOD3, TMPRSS2, TMX3, TNFAIP1, TNFRSF10B, TNFRSF10D, TNFRSF21, TNPO1, TNRC6A, TNRC6B, TOMM22, TOMM34,
TOP2A, TOPBP1, TPI1, TPM3, TPM4, TRAF3, TRAM2, TRAPPC1, TRAPPC10, TRAPPC13, TRAPPC6B, TRIM16, TRIM44, TRIM5, TRIM65, TRIP6, TRIR, TSHZ1, TSKU, TSPAN12, TSPAN4, TSPAN9, TSPYL1, TTL, TTYH2,
TUBA1B, TUBA1C, TULP4, TXLNA, TXNDC15, TXNRD1, U2SURP, UBA1, UBA3, UBE2G1, UBE2R2, UBE2V1, UBE2W, UBE2Z, UBE3B, UBE3C, UBFD1, UBL3, UBN1, UBR4, UBTF, UBXN2A, UBXN2B, UBXN4, UCK2,
UEVLD, UFM1, UHMK1, ULK1, UNKL, UPF1, USF3, USP2, USP33, USP54, USP6NL, UTP14C, UTP23, UTP25, VAMP2, VASH2, VAT1, VCF1, VCL, VCP, VGF, VKORC1, VMA12, VPS13B, VPS13C,
VPS8, WAC, WBP1L, WDFY3, WDR26, WDR36, WDR48, WLS, WNK2, WNT5A, WNT7B, WRAP73, WSB2, WWP2, XBP1, XIAP, XIRP1, XPO7, XYLB, YAP1, YARS1, YEATS2, YIPF4, YOD1, YTHDF3,
YWHAB, YWHAG, YWHAQ, Z83844.1, ZBED3, ZBED4, ZBED6, ZBTB2, ZBTB26, ZBTB39, ZBTB4, ZBTB5, ZBTB6, ZBTB7A, ZC3H11A, ZC3H13, ZC3HAV1, ZCCHC14, ZCCHC24, ZFAND5, ZFHX2, ZFP30, ZFP36L1, ZFPL1, ZFR,
ZFYVE26, ZHX3, ZIC1, ZIC2, ZIC5, ZKSCAN1, ZKSCAN8, ZMAT1, ZMAT3, ZMIZ1, ZMIZ2, ZNF101, ZNF106, ZNF12, ZNF175, ZNF2, ZNF217, ZNF24, ZNF264, ZNF275, ZNF282, ZNF37A, ZNF445, ZNF473, ZNF500,
ZNF512B, ZNF555, ZNF562, ZNF571, ZNF587, ZNF589, ZNF605, ZNF618, ZNF623, ZNF629, ZNF652, ZNF672, ZNF687, ZNF704, ZNF791, ZNF805, ZNF875, ZNF91, ZNFX1, ZNRF2, ZNRF3, ZSWIM4, ZYG11B
